Organism: Mus musculus
Source: CellMarker 2.0
Tissue: Bone marrow
Condition: normal

Marker genes (3):
- Kitl (kit ligand): experiment (PMID 34957577)
- Lepr (leptin receptor): experiment (PMID 34957577)
- Ebf3 (early B cell factor 3): experiment (PMID 34957577)

Cell type: Stromal Cell, Bone marrow
Cell Ontology: CL:0000499
Papers: Single-cell transcriptomics of LepR-positive skeletal cells reveals heterogeneous stress-dependent stem and progenitor pools. The EMBO journal 2021 (PMID 34957577)
